SCGB1D1
Homo sapiens, Harmonizome dataset Pathway Commons Protein-Protein Interactions

secretoglobin, family 1D, member 1. The protein encoded by this gene is a member of the lipophilin subfamily, part of the uteroglobin superfamily, and is an ortholog of prostatein, the major secretory glycoprotein of the rat ventral prostate gland. This gene product represents one component of a heterodimeric molecule present in human tears whose elution profile is consistent with prostatein, a tetrameric molecule composed of three peptide components in heterodimers. Assuming that human lipophilins are the functional counterparts of prostatein, they may be transcriptionally regulated by steroid hormones, with the ability to bind androgens, other steroids and possibly bind and concentrate estramustine, a chemotherapeutic agent widely used for prostate cancer. Although the gene has been reported to be on chromosome 15, this sequence appears to be from a cluster of genes on chromosome 11 that includes mammaglobin 2. [provided by RefSeq, Jul 2008] (NCBI Entrez Gene Database, 10648)

Link: http://www.ncbi.nlm.nih.gov/gene/10648
Set type: interacting protein
Association: protein-protein associations from low-throughput or high-throughput protein-protein interaction data
Measurement: association by data aggregation

Genes (1):
SCGB2A1
